Organism: Homo sapiens
Source: Enrichr library COMPARTMENTS Curated 2025
Set type: proteins located in a subcellular compartment
Resource: https://compartments.jensenlab.org/Search

Genes (71):
- EHD2 (EH domain containing 2)
- SLC9A3 (solute carrier family 9 member A3)
- NDRG1 (N-myc downstream regulated 1)
- RNASE1 (ribonuclease A family member 1, pancreatic)
- VTI1B (vesicle transport through interaction with t-SNAREs 1B)
- SCAMP2 (secretory carrier membrane protein 2)
- ATG9A (autophagy related 9A)
- PACSIN2 (protein kinase C and casein kinase substrate in neurons 2)
- CLIP3 (CAP-Gly domain containing linker protein 3)
- SCAMP1 (secretory carrier membrane protein 1)
- RAB43 (RAB43, member RAS oncogene family)
- RAP2A (RAP2A, member of RAS oncogene family)
- RAB12 (RAB12, member RAS oncogene family)
- HLA-F (major histocompatibility complex, class I, F)
- VAMP8 (vesicle associated membrane protein 8)
- HLA-G (major histocompatibility complex, class I, G)
- FZD7 (frizzled class receptor 7)
- BAIAP3 (BAI1 associated protein 3)
- SLC39A4 (solute carrier family 39 member 4)
- TPCN1 (two pore segment channel 1)
- CMTM6 (CKLF like MARVEL transmembrane domain containing 6)
- SCAMP5 (secretory carrier membrane protein 5)
- EHD1 (EH domain containing 1)
- OPTN (optineurin)
- RAB11FIP3 (RAB11 family interacting protein 3)
- ATP9A (ATPase phospholipid transporting 9A)
- LZTR1 (leucine zipper like post translational regulator 1)
- SLC30A10 (solute carrier family 30 member 10)
- ATP13A3 (ATPase 13A3)
- RAB11A (RAB11A, member RAS oncogene family)
- NSG1 (neuronal vesicle trafficking associated 1)
- HLA-E (major histocompatibility complex, class I, E)
- ATP13A4 (ATPase 13A4)
- SNX18 (sorting nexin 18)
- GRIA1 (glutamate ionotropic receptor AMPA type subunit 1)
- LAMP5 (lysosome associated membrane protein 5)
- ATG9B (autophagy related 9B)
- ZFYVE27 (zinc finger FYVE-type containing 27)
- PDIA3 (protein disulfide isomerase family A member 3)
- SLC9A9 (solute carrier family 9 member A9)
- RAB11FIP2 (RAB11 family interacting protein 2)
- MICALL1 (MICAL like 1)
- EHD3 (EH domain containing 3)
- CD274 (CD274 molecule)
- SLC9A5 (solute carrier family 9 member A5)
- RAP2B (RAP2B, member of RAS oncogene family)
- B2M (beta-2-microglobulin)
- EHD4 (EH domain containing 4)
- BOK (BCL2 family apoptosis regulator BOK)
- SCAMP3 (secretory carrier membrane protein 3)
- ENTREP1 (endosomal transmembrane epsin interactor 1)
- RAB35 (RAB35, member RAS oncogene family)
- HLA-A (major histocompatibility complex, class I, A)
- RAB14 (RAB14, member RAS oncogene family)
- MTMR4 (myotubularin related protein 4)
- RAB8A (RAB8A, member RAS oncogene family)
- ABCB11 (ATP binding cassette subfamily B member 11)
- NEU3 (neuraminidase 3)
- RAP2C (RAP2C, member of RAS oncogene family)
- HLA-B (major histocompatibility complex, class I, B)
- VAMP3 (vesicle associated membrane protein 3)
- ARF6 (ARF GTPase 6)
- SLC31A1 (solute carrier family 31 member 1)
- SCAMP4 (secretory carrier membrane protein 4)
- SLC9A7 (solute carrier family 9 member A7)
- SLC36A2 (solute carrier family 36 member 2)
- RAB8B (RAB8B, member RAS oncogene family)
- RAB11FIP4 (RAB11 family interacting protein 4)
- RAB17 (RAB17, member RAS oncogene family)
- GGA3 (golgi associated, gamma adaptin ear containing, ARF binding protein 3)
- HLA-C (major histocompatibility complex, class I, C)

Set: RECYCLING ENDOSOME MEMBRANE
